RNF185 (Homo sapiens): relations recorded in curated interaction databases

RNF185 interacts with ABHD14A (BioGRID) [PMID 33961781]; ACSL4 (BioGRID) [PMID 32614325]; AMFR (BioGRID) [PMID 32738194, 33961781, 35961308]; APMAP (BioGRID) [PMID 32614325]; APOC3 (BioGRID) [PMID 33961781]; APP (BioGRID) [PMID 21832049]; ARL6IP5 (IntAct/BioGRID) [PMID 25416956, 29481911]; ARL6IP6 (BioGRID) [PMID 33961781]; ASPH (BioGRID) [PMID 32614325, 33961781]; ATAD1 (BioGRID) [PMID 32614325]; ATG9A (BioGRID) [PMID 32614325]; ATL1 (BioGRID) [PMID 32916628]; ATP1A1 (BioGRID) [PMID 32614325]; ATP1B3 (BioGRID) [PMID 33961781]; B3GAT3 (BioGRID) [PMID 33961781]; BCAP31 (BioGRID) [PMID 17558393]; BNIP1 (BioGRID) [PMID 21931693]; BRI3BP (BioGRID) [PMID 32614325, 32738194, 33961781]; C5AR1 (BioGRID) [PMID 33961781]; C6orf120 (BioGRID) [PMID 32614325]; CANX (IntAct/BioGRID) [PMID 28273161, 29568061, 35271311]; CBR1 (BioGRID) [PMID 32614325]; CCDC102A (IntAct/BioGRID) [PMID 28514442, 33961781]; CCKBR (BioGRID) [PMID 33961781]; CFTR (BioGRID) [PMID 24019521].
RNF185 interacts with CGAS (BioGRID) [PMID 28273161]; CMTM5 (IntAct/BioGRID) [PMID 25416956]; COA1 (IntAct/BioGRID) [PMID 28514442, 33961781]; CYB561A3 (IntAct/BioGRID) [PMID 32296183]; CYP51A1 (BioGRID) [PMID 32738194]; DERL1 (BioGRID) [PMID 24019521, 32738194]; DIPK1A (BioGRID) [PMID 33961781]; DIS3 (BioGRID) [PMID 32614325]; DNAJB2 (BioGRID) [PMID 33961781]; DVL2 (BioGRID) [PMID 24727453]; EDNRA (BioGRID) [PMID 33961781]; EMD (BioGRID) [PMID 32738194]; ERLIN1 (BioGRID) [PMID 32614325, 32738194, 33961781]; ERLIN2 (BioGRID) [PMID 17558393, 24019521, 32614325, 32738194, 33961781]; ERMP1 (BioGRID) [PMID 33961781]; EXOSC10 (BioGRID) [PMID 32614325]; FAF2 (BioGRID) [PMID 32738194]; FAM241B (IntAct/BioGRID) [PMID 32296183]; GOLT1B (IntAct/BioGRID) [PMID 26496610]; HIGD1A (BioGRID) [PMID 32738194]; HRAS (IntAct) [PMID 30194290]; HSP90B1 (BioGRID) [PMID 17558393]; HSPA6 (BioGRID) [PMID 32738194]; HTATSF1 (BioGRID) [PMID 32738194]; HUWE1 (BioGRID) [PMID 32738194].
RNF185 interacts with IDH2 (BioGRID) [PMID 32614325]; KCNK16 (BioGRID) [PMID 33961781]; KRAS (IntAct/BioGRID) [PMID 30194290]; LHFPL1 (BioGRID) [PMID 33961781]; LMBR1L (BioGRID) [PMID 31073040]; MAGED1 (BioGRID) [PMID 17558393]; MALL (IntAct/BioGRID) [PMID 32296183]; MAPRE2 (BioGRID) [PMID 17558393]; MOV10 (BioGRID) [PMID 22658674]; MS4A13 (IntAct/BioGRID) [PMID 32296183]; MTNR1B (IntAct/BioGRID) [PMID 26514267]; MYADML2 (IntAct/BioGRID) [PMID 32296183]; NIN (BioGRID) [PMID 33961781]; NIPAL4 (IntAct/BioGRID) [PMID 32296183]; NPLOC4 (BioGRID) [PMID 32614325]; NRAS (IntAct/BioGRID) [PMID 30194290]; P2RY2 (BioGRID) [PMID 33961781]; P2RY8 (BioGRID) [PMID 33961781]; PCNX3 (IntAct/BioGRID) [PMID 28514442, 33961781]; PHB2 (BioGRID) [PMID 17558393]; PIGH (BioGRID) [PMID 33961781]; PKM (BioGRID) [PMID 17558393]; PLPPR2 (BioGRID) [PMID 33961781]; PSMA4 (BioGRID) [PMID 17558393]; PSMA5 (BioGRID) [PMID 17558393].
RNF185 interacts with PSMA6 (BioGRID) [PMID 17558393]; PSMA7 (BioGRID) [PMID 17558393]; PSMC2 (BioGRID) [PMID 17558393]; PSMC3 (BioGRID) [PMID 17558393]; PSMC5 (BioGRID) [PMID 17558393]; PSMD12 (BioGRID) [PMID 17558393]; PSMD8 (BioGRID) [PMID 17558393]; PXMP2 (BioGRID) [PMID 33961781]; RACK1 (BioGRID) [PMID 17558393]; RAD23B (BioGRID) [PMID 17558393]; RBM6 (BioGRID) [PMID 32738194]; RELT (BioGRID) [PMID 32738194]; RHBDD1 (IntAct/BioGRID) [PMID 28514442, 33961781]; RNF103 (BioGRID) [PMID 32614325]; RNF170 (BioGRID) [PMID 32614325]; RNF4 (BioGRID) [PMID 29180619]; RNF5 (IntAct/BioGRID) [PMID 25416956, 32614325, 32738194, 33961781]; RPL38 (BioGRID) [PMID 32738194]; RPN1 (BioGRID) [PMID 17558393]; RPN2 (BioGRID) [PMID 17558393]; RPS27A (BioGRID) [PMID 32614325]; S1PR4 (BioGRID) [PMID 33961781]; SACM1L (BioGRID) [PMID 32614325]; SAR1A (BioGRID) [PMID 32614325]; SGPP2 (BioGRID) [PMID 33961781].
RNF185 interacts with SGTA (BioGRID) [PMID 17558393]; SIGMAR1 (BioGRID) [PMID 32614325, 32738194, 33961781]; SLC16A11 (IntAct) [PMID 28666119]; SLC27A3 (BioGRID) [PMID 32614325]; SLC2A4 (BioGRID) [PMID 33961781]; SPSB2 (BioGRID) [PMID 33961781]; SPSB4 (BioGRID) [PMID 33961781]; SQLE (BioGRID) [PMID 32614325]; SRP54 (BioGRID) [PMID 17558393]; SRP68 (BioGRID) [PMID 17558393]; SRPRB (BioGRID) [PMID 32614325, 32738194, 33961781]; SSTR1 (BioGRID) [PMID 33961781]; ST7L (IntAct/BioGRID) [PMID 28514442]; STYK1 (BioGRID) [PMID 33961781]; TAP2 (BioGRID) [PMID 33961781, 35961308]; TMBIM6 (IntAct/BioGRID) [PMID 28514442, 32296183, 32614325, 33961781]; TMEM147 (IntAct/BioGRID) [PMID 32296183]; TMEM19 (IntAct/BioGRID) [PMID 32296183]; TMEM259 (IntAct/BioGRID) [PMID 28514442, 32614325, 32738194, 33961781]; TMEM33 (BioGRID) [PMID 32738194]; TMEM86A (IntAct/BioGRID) [PMID 32296183]; TMPO (BioGRID) [PMID 17558393]; TMUB1 (BioGRID) [PMID 32614325, 32738194, 33961781, 35961308]; TMUB2 (BioGRID) [PMID 32614325, 32738194, 33961781]; TNFSF18 (BioGRID) [PMID 33961781].
RNF185 interacts with TOMM70 (BioGRID) [PMID 17558393]; TUSC3 (IntAct/BioGRID) [PMID 28514442, 33961781]; TYROBP (BioGRID) [PMID 33961781]; UBAC2 (BioGRID) [PMID 32738194, 33961781]; UBB (BioGRID) [PMID 17558393]; UBC (BioGRID) [PMID 17558393, 32738194]; UBE2D1 (IntAct/BioGRID) [PMID 19549727, 32296183]; UBE2D2 (IntAct/BioGRID) [PMID 19549727, 29643511, 32296183]; UBE2D3 (IntAct/BioGRID) [PMID 19549727, 24019521, 27485036]; UBE2D4 (IntAct/BioGRID) [PMID 19549727, 32296183]; UBE2E1 (IntAct/BioGRID) [PMID 19549727]; UBE2E2 (IntAct/BioGRID) [PMID 19549727, 32296183]; UBE2E3 (IntAct/BioGRID) [PMID 19549727, 25416956, 31515488, 32296183]; UBE2H (IntAct/BioGRID) [PMID 19549727]; UBE2I (IntAct/BioGRID) [PMID 19549727]; UBE2J1 (BioGRID) [PMID 24019521]; UBE2J2 (BioGRID) [PMID 24019521]; UBE2K (IntAct/BioGRID) [PMID 17558393, 19549727, 32296183]; UBE2V1 (IntAct/BioGRID) [PMID 19549727]; UBE2W (IntAct/BioGRID) [PMID 19549727]; UBL4A (BioGRID) [PMID 17558393]; UBQLN1 (BioGRID) [PMID 17558393]; UBQLN2 (BioGRID) [PMID 17558393]; UBQLN4 (BioGRID) [PMID 17558393]; UFD1 (BioGRID) [PMID 32614325].
RNF185 interacts with USP21 (BioGRID) [PMID 23105109]; VCP (BioGRID) [PMID 29599191]; YIPF2 (IntAct/BioGRID) [PMID 25416956, 32296183]; YIPF4 (IntAct/BioGRID) [PMID 25416956]; YIPF6 (IntAct/BioGRID) [PMID 32296183]; ZRANB2 (BioGRID) [PMID 32738194].